# Granulocytic myeloid-derived suppressor cell(G-MDSC), Pancreas, Pancreatic tumor

Organism: Mus musculus
Source: CellMarker 2.0
Tissue: Pancreas
Condition: Pancreatic tumor

Marker genes (3):
- Itgam (integrin alpha M): experiment (PMID 33158848)
- Gsr (glutathione reductase): reported as Gr1; experiment (PMID 33158848)
- Ptprc (protein tyrosine phosphatase receptor type C): experiment (PMID 33158848)

Papers: Epigenetic and Transcriptional Control of the Epidermal Growth Factor Receptor Regulates the Tumor Immune Microenvironment in Pancreatic Cancer. Cancer discovery 2020 (PMID 33158848)
